Organism: Candida albicans SC5314
Source: Gene Ontology annotations
Aspect: cellular component
Evidence codes: IBA biological aspect of ancestor

Genes annotated directly (2):
- CAALFM_C105610WA: part of, IBA
- CAALFM_C504710WA: part of, IBA

GO term: glutamyl-tRNA(Gln) amidotransferase complex
A protein complex that possesses glutamyl-tRNA(Gln) amidotransferase activity, and therefore creates Gln-tRNA by amidating Glu-tRNA; usually composed of 3 subunits: A, B, and C. Note that the C subunit may not be required in all organisms.
Identifier: GO:0030956
Parent terms: is a intracellular protein-containing complex; is a catalytic complex
